Kinase: MAPK14 (mitogen-activated protein kinase 14)
Species: Homo sapiens
Database: KEA3, Cheng.PPI library
Content: binding partners compiled by Cheng and colleagues

Interacting proteins (154):
AIMP1, ARHGAP9, ATF2, ATG9A, BAZ1B, BCL2, BICD1, BMI1, BTRC, CAMKK2, CBL, CCDC14, CCDC97, CD4, CDC25A, CDC25B, CDC25C, CDX2, CENPC, CEP164, COPS5, CREB1, CSNK2A1, CSNK2A2, CSNK2B,
DDIT3, DUSP1, DUSP10, DUSP16, DUSP2, DUSP22, DUSP4, DUSP6, DUSP7, DUSP9, DYRK1B, EEF1A1, EEF2K, EIF4EBP1, ELK1, ELK3, EP300, EPB42, EPHB2, EPHX1, ESR1, FKBP8, FLNA, FUBP1, GADD45A,
GDF15, GMFB, GRB2, GSTP1, HDAC3, HDGF, HIVEP1, HNF4A, HSF4, HTRA2, IKBKB, INTS6L, IRAK1, JDP2, JUNB, KAT2B, KRT18, KRT8, LIMK1, MAFA, MAP2K1, MAP2K3, MAP2K4, MAP2K6, MAP2K7,
MAP3K7, MAPK1, MAPK11, MAPK3, MAPK8, MAPKAPK2, MAPKAPK3, MAPKAPK5, MARS1, MAX, MBP, MEF2A, MEF2C, MEF2D, MIDEAS, MITF, MKNK1, MKNK2, MOB3B, MUC12, MYEF2, NCF1, NCOA3, NFATC1, NFATC4,
NFKBIA, NUP153, PAK6, PI4K2B, PKN1, PLA2G4A, PLCB2, PLG, PML, PPARGC1A, PPP4R3A, PTPN7, RB1, RBSN, RELA, RET, ROBO1, RPL22, RPL41, RPS6KA3, RPS6KA4, RPS6KA5, SCN8A, SCN9A, SHC1,
SLC12A2, SLC9A1, SMAD3, SMAD7, SMARCD3, SNAPIN, SP1, SPAG9, SPTBN1, SRSF5, STAT1, STAT4, STK39, SUMO2, TAB1, TCF20, TFCP2, TGFBR1, TLE5, TMEM63B, TOLLIP, TP53, TRAF6, TSC1, UGT2B10,
YY1AP1, ZFP36L1, ZNF142, ZNHIT1
